Gene set: TPO3
Species: Saccharomyces cerevisiae
Database: YeastEnrichr library PPI Hubs BioGRID 2018
Set type: interaction partners of the named gene

Genes (54):
ALG1 AQY1 ARF1 ATO3 BFR1 BSD2 CCR4 COS8 ELO2 ELO3 ENO2 ERD2 ERP4 ERV29 FAA3 FET5 FMP45 FTR1 GAS3 GPA2 GPX2 GSF2 HEK2 HNM1 HXT1
HXT5 HYR1 IFA38 IRE1 ISW1 MST27 MUP1 NRD1 PHO84 PUF2 RDI1 SDS23 SFK1 SHR3 SND3 SNF1 SNQ2 SSA1 SSA2 SSB1 SSE1 TCB3 TOR1 TOR2 TPO1
TPO2 VMA16 YET1 YHR140W
